Organism: Homo sapiens
Source: Harmonizome dataset GO Cellular Component Annotations 2025
Set type: cellular component
Association: gene-cellular component associations from curated gene annotations
Measurement: association by literature curation

Genes (12):
- ABCA1 (ATP binding cassette subfamily A member 1)
- ABCA13 (ATP binding cassette subfamily A member 13)
- AP3B2 (adaptor related protein complex 3 subunit beta 2)
- APPL1 (adaptor protein, phosphotyrosine interacting with PH domain and leucine zipper 1)
- AQP8 (aquaporin 8)
- EGFR (epidermal growth factor receptor)
- ITSN1 (intersectin 1)
- ITSN2 (intersectin 2)
- PLCG2 (phospholipase C gamma 2)
- RAB29 (RAB29, member RAS oncogene family)
- SLC5A1 (solute carrier family 5 member 1)
- TYRP1 (tyrosinase related protein 1)

Gene set: intracellular vesicle
Link: http://amigo.geneontology.org/amigo/term/GO:0097708
